Organism: Rattus norvegicus
Source: Gene Ontology annotations
Aspect: molecular function
Evidence codes: IEA electronic annotation; ISO sequence orthology; ISS sequence or structural similarity

Genes annotated directly (2):
- Osgep (O-sialoglycoprotein endopeptidase): enables, IEA; ISO
- Osgepl1 (O-sialoglycoprotein endopeptidase-like 1): enables, IEA; ISS; ISO

GO term: tRNA N(6)-L-threonylcarbamoyladenine synthase activity
Catalysis of the reaction: L-threonylcarbamoyladenylate + adenine(37) in tRNA = AMP + N(6)-L-threonylcarbamoyladenine(37) in tRNA.
Identifier: GO:0061711
Synonyms: N(6)-L-threonylcarbamoyladenine synthase activity; t6A synthase activity
Parent terms: is a acyltransferase activity, transferring groups other than amino-acyl groups; is a catalytic activity, acting on a tRNA
